VDR (vitamin D receptor)
Homo sapiens, DoRothEA

Confidence scale: A (highest, curated) to E (lowest, predicted from motifs or co-expression)

Confidence A, negative mode of regulation (6):
IL12B, CYP7A1, IGFBP3, PTH, IL10, EGFR

Confidence A, positive mode of regulation (18):
AMH ASAP2 BGLAP BHLHE40 CALB1 CAMP CDH1 CDKN1A CDKN1B CYP24A1 CYP3A4 DDIT4 ELL HOXA10 PLD1 PODXL PTK2B TRPV6
